Datura metel: curated Gene Ontology annotations
Source: UniProt-GOA
Evidence codes: TAS traceable author statement

ferredoxin metabolic process (biological process, GO:0006124)
- P68164 (Ferredoxin): involved in, TAS PMID:7764481

chloroplast (cellular component, GO:0009507)
- P68164: located in, TAS PMID:7764481

electron transfer activity (molecular function, GO:0009055)
- P68164: enables, TAS PMID:7764481

ferrous iron binding (molecular function, GO:0008198)
- P68164: enables, TAS PMID:7764481
